# neuron projection membrane

Organism: Homo sapiens
Source: Gene Ontology annotations
Aspect: cellular component
Evidence codes: IEA electronic annotation; ISS sequence or structural similarity

The portion of the plasma membrane surrounding a neuron projection.

Genes annotated directly (3):
- KCNC1 (potassium voltage-gated channel subfamily C member 1): located in, IEA
- UNC5A (unc-5 netrin receptor A): located in, ISS
- STX4 (syntaxin 4): located in, ISS

Further genes annotated to more specific terms (64):
- SLC9A5 (solute carrier family 9 member A5)
- GABRA2 (gamma-aminobutyric acid type A receptor subunit alpha2)
- TACR3 (tachykinin receptor 3)
- ROBO2 (roundabout guidance receptor 2)
- THY1 (Thy-1 cell surface antigen)
- ADORA1 (adenosine A1 receptor)
- SHISA7 (shisa family member 7)
- HCN1 (hyperpolarization activated cyclic nucleotide gated potassium channel 1)
- EPB41L3 (erythrocyte membrane protein band 4.1 like 3)
- GABRG3 (gamma-aminobutyric acid type A receptor subunit gamma3)
- SHISA6 (shisa family member 6)
- HPCA (hippocalcin)
- ATP2B2 (ATPase plasma membrane Ca2+ transporting 2)
- SLC12A5 (solute carrier family 12 member 5)
- LAMP5 (lysosome associated membrane protein 5)
- HCN2 (hyperpolarization activated cyclic nucleotide gated potassium and sodium channel 2)
- AKAP5 (A-kinase anchoring protein 5)
- ICAM5 (intercellular adhesion molecule 5)
- SPTBN1 (spectrin beta, non-erythrocytic 1)
- OPRD1 (opioid receptor delta 1)
- USH2A (usherin)
- CLCN2 (chloride voltage-gated channel 2)
- GABRG1 (gamma-aminobutyric acid type A receptor subunit gamma1)
- CHRNA7 (cholinergic receptor nicotinic alpha 7 subunit)
- MAPT (microtubule associated protein tau)
- SHISA8 (shisa family member 8)
- INSR (insulin receptor)
- KCNB1 (potassium voltage-gated channel subfamily B member 1)
- GABRA6 (gamma-aminobutyric acid type A receptor subunit alpha6)
- MYO1C (myosin IC)
- GABRA5 (gamma-aminobutyric acid type A receptor subunit alpha5)
- SLC1A2 (solute carrier family 1 member 2)
- PKHD1L1 (PKHD1 like 1)
- MPP2 (MAGUK p55 scaffold protein 2)
- ATP6AP2 (ATPase H+ transporting accessory protein 2)
- CNTNAP2 (contactin associated protein 2)
- SHISA9 (shisa family member 9)
- MYO1D (myosin ID)
- GABBR1 (gamma-aminobutyric acid type B receptor subunit 1)
- ATF4 (activating transcription factor 4)
- KCNC3 (potassium voltage-gated channel subfamily C member 3)
- GABRA4 (gamma-aminobutyric acid type A receptor subunit alpha4)
- GABRA1 (gamma-aminobutyric acid type A receptor subunit alpha1)
- GABRE (gamma-aminobutyric acid type A receptor subunit epsilon)
- DAGLA (diacylglycerol lipase alpha)
- KCNC2 (potassium voltage-gated channel subfamily C member 2)
- CLRN2 (clarin 2)
- DDN (dendrin)
- LRRC4C (leucine rich repeat containing 4C)
- GABRA3 (gamma-aminobutyric acid type A receptor subunit alpha3)
- ADGRV1 (adhesion G protein-coupled receptor V1)
- TRPV1 (transient receptor potential cation channel subfamily V member 1)
- ADORA2A (adenosine A2a receptor)
- SGCE (sarcoglycan epsilon)
- DRD1 (dopamine receptor D1)
- CACNG8 (calcium voltage-gated channel auxiliary subunit gamma 8)
- GABRG2 (gamma-aminobutyric acid type A receptor subunit gamma2)
- RIPOR2 (RHO family interacting cell polarization regulator 2)
- KCNC4 (potassium voltage-gated channel subfamily C member 4)
- GPER1 (G protein-coupled estrogen receptor 1)
- ANK1 (ankyrin 1)
- GRIA1 (glutamate ionotropic receptor AMPA type subunit 1)
- VEZT (vezatin, adherens junctions transmembrane protein)
- PPP1R9B (protein phosphatase 1 regulatory subunit 9B)

Identifier: GO:0032589
Parent terms: is a cell projection membrane; is a leading edge membrane; part of neuron projection
Child terms with annotated genes: axolemma (15); dendrite membrane (46); dendritic spine membrane (19); stereocilium membrane (7)
